Organism: Homo sapiens
Source: Enrichr library Rare Diseases AutoRIF Gene Lists
Set type: genes associated with a disease
Resource: https://amp.pharm.mssm.edu/geneshot/

Genes (11):
PTGS2, MVD, NSF, PRL, STRADA, MARCO, RAN, PDF, LEP, MARK2, PRKN

Gene set: SUNCT headache
